# outer membrane

Organism: Drosophila melanogaster
Source: Gene Ontology annotations
Aspect: cellular component
Evidence codes: IEA electronic annotation

The external membrane of Gram-negative bacteria or certain organelles such as mitochondria and chloroplasts; freely permeable to most ions and metabolites.

Genes annotated directly (1):
- CG7639 (uncharacterized protein): located in, IEA

Further genes annotated to more specific terms (103):
- cn (cinnabar)
- CG12511 (uncharacterized protein)
- Taz (Tafazzin)
- CG16781 (uncharacterized protein)
- rpr (reaper)
- Tom20 (Translocase of outer membrane 20)
- mino (minotaur)
- Fis1 (Fission, mitochondrial 1)
- Tspo (Translocator protein)
- Usp30 (Ubiquitin specific protease 30)
- CG30108 (uncharacterized protein)
- Gdap1 (Gdap1)
- Hmt-1 (Heavy metal tolerance factor 1)
- tomboy20 (tomboy20)
- Clbn (Caliban)
- zuc (zucchini)
- Msp300 (Muscle-specific protein 300 kDa)
- shps (sheepish)
- CG5676 (uncharacterized protein)
- hid (head involution defective)
- CG8298 (uncharacterized protein)
- larp (La related protein)
- CG4230 (uncharacterized protein)
- CG8004 (uncharacterized protein)
- Pink1 (PTEN-induced putative kinase 1)
- Porin2 (Porin2)
- CG5662 (uncharacterized protein)
- Debcl (Death executioner Bcl-2)
- spir (spire)
- daed (daedalus)
- CG11498 (uncharacterized protein)
- Cpr (Cytochrome P450 reductase)
- Slc25A46a (Solute carrier family 25 member 46a)
- CG15403 (uncharacterized protein)
- Pgam5 (Phosphoglycerate mutase 5)
- CG10383 (uncharacterized protein)
- CG30109 (uncharacterized protein)
- Aldh-III (Aldehyde dehydrogenase type III)
- CG3434 (uncharacterized protein)
- CG4701 (uncharacterized protein)
- Mgstl (Microsomal glutathione S-transferase-like)
- CG9855 (uncharacterized protein)
- CG10761 (uncharacterized protein)
- CG9393 (uncharacterized protein)
- kud (kuduk)
- Tom70 (Translocase of outer membrane 70)
- Miro (Mitochondrial Rho)
- Acsl (Acyl-CoA synthetase long-chain)
- CG10920 (uncharacterized protein)
- fzo (fuzzy onions)
- CG33177 (uncharacterized protein)
- vimar (visceral mesodermal armadillo-repeats)
- CG34310 (uncharacterized protein)
- Tom7 (Translocase of outer membrane 7)
- Vps13D (Vacuolar protein sorting 13D)
- Mtch (Mitochondrial carrier homolog 1)
- CG5504 (uncharacterized protein)
- CG17991 (uncharacterized protein)
- spoon (spoonbill)
- Hex-C (Hexokinase C)
- Nipsnap (nipsnap)
- armi (armitage)
- Hex-t2 (Hexokinase testis 2)
- klar (klarsicht)
- Pgam5-2 (Phosphoglycerate mutase 5-2)
- Drp1 (Dynamin related protein 1)
- Vps13 (Vacuolar protein sorting 13)
- Axs (Abnormal X segregation)
- Gasz (gasz)
- CG17140 (uncharacterized protein)
- CG8245 (uncharacterized protein)
- Tango11 (Transport and Golgi organization 11)
- CG34200 (uncharacterized protein)
- Hex-t1 (Hexokinase testis 1)
- Buffy (buffy)
- Mul1 (Mitochondrial E3 ubiquitin protein ligase 1)
- Miga (Mitoguardin)
- Agpat3 (1-Acylglycerol-3-phosphate O-acyltransferase 3)
- nmd (no mitochondrial derivative)
- Tgt (tRNA-guanine transglycosylase)
- Cisd2 (CDGSH iron sulfur domain 2)
- CG17327 (uncharacterized protein)
- CG17508 (uncharacterized protein)
- AGO3 (Argonaute 3)
- Baldspot (baldspot)
- Tom40 (Translocase of outer membrane 40)
- CG1307 (uncharacterized protein)
- CG4520 (uncharacterized protein)
- CG17139 (uncharacterized protein)
- Slc25A46b (Solute carrier family 25 member 46b)
- mge (maggie)
- Hex-A (Hexokinase A)
- tomboy40 (tomboy40)
- CG32267 (uncharacterized protein)
- Marf (Mitochondrial assembly regulatory factor)
- Rab32 (Rab32)
- BNIP3 (BNIP3)
- fwd (four wheel drive)
- whd (withered)
- CG33178 (uncharacterized protein)
- porin (porin)
- CG46280 (uncharacterized protein)
- Dpck (Dephospho-CoA kinase)

Identifier: GO:0019867
Parent terms: is a membrane
Child terms with annotated genes: organelle outer membrane (104)
